Organism: Saccharomyces cerevisiae
Source: YeastEnrichr library PPI Hubs BioGRID 2018
Set type: interaction partners of the named gene

Genes (55):
- ASM4 (FG-nucleoporin ASM4)
- BLI1 (Bli1p)
- COG2 (Golgi transport complex subunit COG2)
- COX20 (Cox20p)
- ERP3 (Erp3p)
- ESP1 (separase)
- ETP1 (Etp1p)
- GLE1 (nucleoporin GLE1)
- GLE2 (RNA export factor GLE2)
- HSP104 (chaperone ATPase HSP104)
- KAP123 (karyopherin KAP123)
- KAP95 (karyopherin beta)
- MEX67 (Mex67p)
- MLP1 (Mlp1p)
- MLP2 (Mlp2p)
- MMS22 (Mms22p)
- MSN5 (karyopherin MSN5)
- NAB2 (mRNA-binding protein NAB2)
- NDC1 (Ndc1p)
- NMD3 (ribosome-binding protein NMD3)
- NOP53 (Nop53p)
- NSP1 (FG-nucleoporin NSP1)
- NUP100 (FG-nucleoporin NUP100)
- NUP116 (FG-nucleoporin NUP116)
- NUP120 (Nup120p)
- NUP157 (Nup157p)
- NUP170 (Nup170p)
- NUP188 (Nup188p)
- NUP192 (Nup192p)
- NUP2 (nucleoporin NUP2)
- NUP42 (FG-nucleoporin NUP42)
- NUP49 (FG-nucleoporin NUP49)
- NUP53 (FG-nucleoporin NUP53)
- NUP57 (FG-nucleoporin NUP57)
- NUP84 (Nup84p)
- POM152 (Pom152p)
- POM34 (Pom34p)
- PSE1 (importin PSE1)
- PUF3 (mRNA-binding protein PUF3)
- RNA1 (GTPase-activating protein RNA1)
- SAC3 (Sac3p)
- SBP1 (Sbp1p)
- SEH1 (Seh1p)
- SHY1 (cytochrome oxidase assembly protein SHY1)
- SIR4 (chromatin-silencing protein SIR4)
- SLK19 (Slk19p)
- SPC110 (Spc110p)
- SPR3 (septin SPR3)
- SPT21 (Spt21p)
- SSA2 (Hsp70 family chaperone SSA2)
- VAS1 (valine--tRNA ligase)
- YCK1 (serine/threonine protein kinase YCK1)
- YGR130C (uncharacterized protein)
- YML6 (mitochondrial 54S ribosomal protein uL4m YML6)
- YRA1 (RNA-binding protein YRA1)

Gene list: NIC96
